Organism: Homo sapiens
Source: GTRD 20.06 (part 1 of 6)
Method: at least one ChIP-seq meta-cluster of the factor in the promoter, -1000 to +100 bp from the transcription start site

Bound genes (17453):
DYNLL2 PRKCE TMPRSS11F SLC46A1 AC137630.3 RNF123 KAT2A TACC2 ENSG00000232118 ENSG00000236790 GLMN KCNJ12 SLC38A6 RSRC2 SPIN4 POLR1H PRR14 PADI2 MPPE1 ZNF594 TEX2 CPVL LOC105371734 ZNF81 DHODH
CPEB1 CDH26 NDUFB10 ANG ADAM17 DRC5 AL049796.1 SLC2A4RG NOD1 ENSG00000260714 GET4 PRR15 EFNA1 LRRD1 ENSG00000264860 SPAG6 SNX22 FAM163B NUP54 RANBP10 MYL6B PTPRS IP6K2 PILRB MAPK7
MCM8-AS1 ASTL MAP3K13 SAT1-DT EXOC2 TM9SF1 OXA1L TMEM14B CD207 NOMO3 PTPDC1 MEIS2 GCAT FRY ENSG00000280221 MFSD8 ATP6V0E2 GEMIN2 FAM3C ENSG00000279601 H4C2 RAD51C RN7SL395P AL135818.1 SLC39A9
ST8SIA1 SENP5 TRABD IGHV3-23 ENSG00000282827 ATP5MC3 LRRC14 DNASE1 MUC12-AS1 ANKRD13B CEBPZ QSOX2 DNM1L TRIM45 ENSG00000269590 AC087627.1 AC005225.2 ACER2 ENSG00000262560 ETNK1 SLC2A1-DT RBM47 CD163L1 PEAK3 GPX1
HMGCL ERI1 TAGAP CCR5AS MED17 AL157400.5 ZNF746 SCAF1 GTF3C4 TCEA1 MRPL42 PIN1 TTF1 MLLT6 ENSG00000225513 DOCK11 VPS35L TECR CHRNA5 NPAS1 IMMP1L NUMA1-AS1 UBTD1 HIVEP1 NIBAN2
LARGE2 ZNF644 SOAT2 IFI27L1 ENSG00000259161 RPL36 PROSER1 TOM1L2 ATG16L1 ENSG00000259595 AC231533.1 SMC4 UBE2V2 AL138895.1 PEDS1-UBE2V1 CDS1 AL078612.1 YEATS4 ENSG00000267422 PDLIM2 RMI2 PAQR8 SLC39A6 ZBTB34 BAG3
AL033528.2 AC079447.1 ERLEC1 SIX5 ENSG00000228350 ALG3 SHQ1 KREMEN2 TOR4A ENSG00000256028 EXOC3L1 B4GAT1-DT ENSG00000236939 ENSG00000248278 CDK5RAP1 KCTD11 ENSG00000279766 TIMMDC1 INAFM1 ZNF143-AS1 MIR193BHG MRPL57 OGFOD3 FAM21EP BTG2
AC091965.1 DDX17 GTF2I LCMT1-AS1 AC104794.2 ZNF77 HCFC1R1 DCDC1 BNIP3P8 AL161772.1 RN7SL284P COL6A4P1 USP38-DT AGPAT2 ENSG00000260778 RAP2B JMJD1C-AS1 STRN3 ZNF514 EIF3H SYT12 MRPS31 LSM2 ALG1L10P WEE2-AS1
DNAJC3-DT SMTN MYLK3 DNAAF4 ZBED3 SLC35B3 AC002511.1 ACAA2 RBX1 B3GALT6 DENND4B ENSG00000233850 LGALS12 RNA5SP19 GTF2H1 ENSG00000279029 SNAPC4 LRRC25 GOLGA7 AC127496.4 FAM111B ENSG00000237017 ENSG00000279981 TIMM17A BTNL12P
NFATC2 AC011731.1 SLC22A5 ENSG00000260565 TMEM50A RPL23AP10 HMX2 ENSG00000214826 LOC105372480 RSPH1-DT PYGL ENSG00000270604 ENSG00000224418 ENSG00000213028 ZNF580 AL390816.2 DCUN1D5 PPP1R7 BRMS1L LYPLA2 ZNF286A GAS7 PLA2G2D TTC16 RNU5F-1
AL353747.2 AP001267.1 ENSG00000271569 IRF2 RPL13 CSRP1 ENSG00000231170 MRPL49 GNPTG SYPL1 TIMM17B ENSG00000267750 TMED1 CEP170 MMS19 SLC35D1 FOLH1 ARHGAP15 ENSG00000230385 SP140 ENSG00000171570 MMP23B DMPK COX7CP3 MAMDC4
SYT9-AS1 LRRK2 ENSG00000257155 EARS2 ZNF628 YBEY RUBCN MRPL36 PKD2L2 AC096649.1 PRMT2 CALR SRSF1 TXNL1 RBM26 CARMIL3 ADAMTSL4 MRPL28 ZNF610 OSBPL5 RHOT1 ST7L LINC01303 SWAP70 ALG6
ALDH3B2 AC016027.1 AC008734.2 NUCB1 AQR PRRT2 EP400P1 PEX16 MFN1 KLHL4 FGF14-IT1 GCAWKR B3GALT4 ENSG00000261071 AC080013.5 PINK1-AS ENSG00000257767 PACC1 KCNIP1-OT1 AC091212.1 SKIC2 PTPA HEATR3 TRIR MIR4767
ENSG00000250644 ENSG00000257839 CYC1 CCDC7 CENPH KANK2 MED29 ENSG00000228782 WDTC1 PRKD3 ENSG00000280122 SFPQ TIMP2 USP39 MORN1 CLMN MRPS35 ENSG00000248249 ACOXL-AS1 ACACB AUH EML2-AS1 DEMA1 MTMR10 ZC3HAV1
FCSK RAD21 ELMO1 NLK AC090922.1 ADAT1 FAM161B MIR339 SMARCD1 PNP RN7SL545P PALS1 TMPRSS15 ADCY7 SPECC1L PRMT6 CIBAR2 GAK AJ003147.2 EPS8L2 AC008494.3 AL158055.1 ZNF565 SLC35D4 ENSG00000229291
FDXR KCTD9 RABEPK CORO2B TMIGD2 ENSG00000272789 AC104984.1 KRTAP12-4 STYXL1 RNU5E-1 ST3GAL2 SMAD3 DEDD2 LINC00506 SPATA20 KEAP1 HMCN1 NEUROG3 ENSG00000254786 CDC5L TGIF2 PDGFA CUL9 AC018761.3 DLG1-AS1
ENSG00000278966 FAM167A RNF167 AC005537.1 ZBTB38 USP27X-DT FASTKD1 ARRB1 G6PC3 MIR6747 RILPL1 AC020659.2 LONP2 BRWD3 TYW1B ZNF582 FERMT3 SDCCAG8 CXXC4-AS1 MCUB S100A1 TWF1 CDC40 ENSG00000205534 ENSG00000281676
HDAC6 ENSG00000223508 MSH3 ASNSD1 ENSG00000255145 TNFSF12-TNFSF13 ZFAND3 HMSD CERT1 STAG3L1 SPMAP2 TUBA1B ENSG00000269139 IGKV2-30 SLC9A3-OT1 ZNF225-AS1 EFHD2 UBE4A FLVCR1-DT ENSG00000260927 AIF1L CORO7-PAM16 LINC01600 CYP20A1 CFAP73
AL645608.8 DDX41 YDJC H2AC8 RNF32-DT RNF113A DLG1 ZNF407-AS1 AC105137.2 AHRR CILP2 MIR4638 AC007637.1 HSD17B8 PORCN ZNF593 OCLN C19orf81 DDX19B XRRA1 NELFA RPH3AL CCR10 FAM239C FGFRL1
ACTL6A PSMD7 PRIM1 METTL23 TATDN3 TBC1D20 KRTAP5-5 IGLVI-70 SETDB2 SH2D7 AC106028.2 ENSG00000064489 MYO5B XPA ENSG00000261793 LARP4 TENT4B PDLIM1 ENSG00000255182 RNF170 MFSD2B ENSG00000280178 DPCD GLIPR2 NSMCE1
MIR548AL ANKRD13C-DT SNRPD1 HDHD5-AS1 ENSG00000213594 CLUH SAP30BP PAPSS1 ZNF354B TMEM14C USP14 CPLANE1 NEDD8-MDP1 TMEM45A ZKSCAN8 NLRP3 TEKTIP1 SUMF2 CYP1B1-AS1 NR6A1 STT3B TGDS PABIR2 VWDE TNPO1
CCDC169 TRAPPC6A ZDHHC8BP AC068675.1 KIAA0513 SNAPC5 ENSG00000259784 EMSY ZNF223 TNKS2 COX7C ANKRD13A CASTOR1 NFKB1 AL359710.1 EIF4EBP2 SLC25A43 LOC100421116 KLHL3 ENSG00000258752 RN7SL121P SNORD50B ZNF219 SNORD34 RNASE6
RNPS1 ENSG00000273432 RAD9A EXOC1 ANGPTL4 HEXA-AS1 HINT3 TTI1 ALDH16A1 USP7-AS1 ENSG00000280121 HNRNPUL2-BSCL2 MAD1L1 PPP3CB AC009950.1 ENSG00000197943 AGK FBXO33 ZNF701 TBC1D14 ZNF566 RBM33-DT POM121L2 AC087362.2 ENSG00000223965
ENSG00000272647 EXOC3L4 TCTN3 CEP55 SVOPL NECAP1 NQO1-DT HIP1R LINC01778 GEN1 DCUN1D1 ENDOD1 DDX18 LTN1 AL450263.1 TRMT10B TSNAX SLC1A1 LINC02891 GNG7 ENSG00000141858 MACIR IAH1 COPG1 RAB21
TADA3 CORO6 MRPL33 OR1F2P TTL ENSG00000232298 NBEAL2 AC084346.1 TTBK2 TMEM138 MAD2L1 ZNF568 CCDC22 SCARA5 NAV2 HRH1 RHBDF1 WASHC4 FAM241B FNDC10 CDT1 DNAJC28 EIF4A2 MXD3 GSPT2
SIGLEC15 MPND PDCD1 LTB CCDC59 ENSG00000154874 TM7SF3 ZNF76 ENSG00000259164 ATP13A3 ENSG00000278404 ENSG00000277941 ADAM22 ENSG00000254633 PHTF2 CD6 ENSG00000228816 SUMO1 LACTB2-AS1 ZBTB7A GADD45B CT70 ENSG00000277527 ANXA3 CAMK2G
LINC03100 TRAV8-4 Z83851.2 N4BP1 ZBTB11 USP47 ZMYM4 LARP1 ENSG00000234233 TOB1 EMC9 ELP6 SZRD1 CENPBD1P OTUD6B ENSG00000267002 ALDH3A2 GDAP1 ZNF22-AS1 LMNA CABIN1 HCCS XXYLT1 FSD2 ZNF350
KLHL42 SF3A1 LOC127814295 MARVELD1 SUV39H1 PDE8B TIMM22 ZEB2 SMC2 AC068724.1 RAB35 C12orf42 AC108134.3 RC3H1 ENSG00000226987 ENSG00000279809 KIFC2 AC068831.6 AP4E1 AC022182.1 MTRES1 SRRM1 TP53RK TMEM187 IFT25
TBC1D23 TMEM126A MIR31HG SEPTIN8 ENSG00000267261 TEFM AC091132.2 SNORD101 ENSG00000231471 AP3S1 ZCCHC9 HECTD3 LOC101929609 MTHFD2P7 MYO7A ENSG00000281501 ITIH3 GTPBP8 PLAAT4 DHCR7 ENSG00000235009 ITPK1 MCEE IRAG1 AC096992.2
HTR3A PPP4R2P2 ENSG00000281937 BCAR3 ENSG00000258655 SEC13 GPC1 ILF3 RSF1 TRBV18 DUSP14 AC092944.1 WDR5 TRAV14DV4 KIAA0319 STX10 MMGT1 RHEBL1 DNAJB9 AP000640.1 FAH UBE3C ENO3 NPB ZNF33B
PHLDA3 LINC-PINT SLC15A4 TEC ENSG00000214347 LIPT1 AC093788.1 LHPP MCAT SCD5 AFDN TM4SF5 SETD6 PTGER4 IREB2 FAM174C CD3E ENSG00000271333 NABP2 MAST1 BRPF3 MS4A4A SRCAP-AS1 PTHLH NAA50
ATAD2B CYTH2 AL157888.1 WNT5B PSMG1 ARPC4-TTLL3 MEST UGP2 AL353708.1 ASCC2 KLF6 PEX7 ENSG00000234174 FBXO8 RTN4RL1-AS1 CCDC122 AC087276.2 RPS4XP16 GMDS-DT VWF H2AX KDSR-DT FBXO10 SESN1 HLA-DRB5
AMDHD1 SARS2 LZIC ENSG00000279803 CTPS1 RSRP1 DLGAP2 H1-1 AC005757.1 FUT6 COA6-AS1 PDZRN3 ODAD1 TFDP1 ENSG00000280400 PDE4B RGPD8 ENSG00000230155 STOML1 TTPAL ENSG00000144455 MIR4674 LOC124904332 JUND MAFA
PPP3CC RIT1 ZNF767P BMS1 BUB1 DSN1 TM6SF1 C9orf78 AC058791.1 RUSF1 HIRA NEIL3 CEP83-DT GLO1 MRPS18B MBD3 GPR85 ZBED8 CSGALNACT2 AVPR2 LINC01569 GGACT SLC25A11 FRAT1 ENSG00000230955
OLA1 RACGAP1 KIFC1 IGFBP6 JAML H3C13 MIR548H5 POLR1A OAT KCNS1 LINC02642 RUFY4 RPS5 POT1 SOX10 NFIX TNFRSF18 UBR5 NGDN SLC25A28 ENSG00000269054 ACOX1 RMC1 ENSG00000241228 DNAJB5
WRN SPIB COPB2 DNER SNRNP70 MMAB ENTREP2 MIR550B1 GABBR2 ZNF695 ADRB1 TRBV5-6 NDE1 ABRACL GMNN MAP4K4 ENSG00000231703 LINC02762 MED20 ZBTB25 STC2 SLC25A46 SYF2 CRACD HECTD1
TENT4A ACTR3B SPHK2 DGKE ZCCHC8 AC005999.1 LOC100289230 BUD31 GAPDHS MRM2 ENSG00000225632 DNM3 LOC101928008 MICAL2 GNAZ ENSG00000250522 SLAMF1 ZHX1-C8orf76 CHLSN NPTN THAP6 ATP5PB CSTF3 ADGRV1 PTGES2-DT
SMAD4 SPOUT1 RPS17P6 SPINDOC ENSG00000206828 TMEM209 ENSG00000227160 VRK1 PSTPIP1 PSME2 FBXO4 AL355490.2 RAET1E-AS1 GXYLT1P6 EIF5B PWWP3A BMAL1 ZNF691-DT ABCF2 ENSG00000279348 ENSG00000258653 CNNM4 SF3B1 ENSG00000263884 TRAPPC9
CDRT15P3 ENSG00000283479 KDM4B SLC35H1 BPNT1 ENSG00000275646 TSLIG3B VPS16 PRDX2 NFE2L1-DT ENSG00000256262 SNHG3 SRGAP3 CDK7 RAPGEFL1 PTGDR WDCP NUDT7 CASP8AP2 TIGD2 ELK4 ELMOD3 COL9A2 FUBP1 ENSG00000262304
IER3IP1 SNHG10 TP53I3 GPHRB NOP14 TP53BP1 CD302 NUBP2 OSGEPL1 ABCA9 SARDH PDZD7 MRPS24 LARP4B-DT ENSG00000260249 LOC100420880 RPL3 HMX3 ERCC6L2-AS1 EPS15L1 STRADB SLC2A8 PIGG ANKRD31 NPM1P40
ENSG00000258380 XRCC4 ENSG00000272752 UBOX5 ENSG00000258658 JMY UPF3A TARBP2 RABGAP1 CCDC6 ENSG00000228801 PTTG1IP ENSG00000237352 XRN2 ZNF460-AS1 TMEM242 ENSG00000237118 ZCCHC2 H3C8 PRRC2A ROCK1 ENSG00000251357 ST3GAL1 KLHDC8B SREBF2
FPGT PARGP1 HRAS PDXP-DT PEX2 FAM219A ENDOV ACHE SF3B5 NFE2L2 BARHL1 MTCH1 TTLL1 PTTG1 ENSG00000220412 MIR3143 EVA1CP6 CLPB ATP6V1E1 ELOA-AS1 ENSG00000255236 CCDC9B ENSG00000235058 KIF3A GCFC2
GPN3 ATP6V0D1-DT DAB2 AK7 GDPD2 HSP90B1 FTO AHCTF1 NXPH3 HOMEZ RAPGEF1 IP6K1 AC127521.1 CXXC4 UBE2I DHX35 AC121757.1 ECH1 FARSA-AS1 ENSG00000282995 DPH6-DT SUGCT ENSG00000252211 AC008897.2 FOCAD
PIK3R5 ENSG00000233108 MIR200A MIR5695 NEK5 SEMA4G FAN1 TRPM2 HUWE1 SASH3 GPATCH3 ENSG00000245910 GCC2-AS1 SPAG9 AC108002.1 SOS1 PGGT1B NUP133 ENSG00000283515 TAPT1-AS1 RN7SL499P SLA2 ENSG00000230021 LY86-AS1 ATOSA
LINC02983 LOC100128052 TIFA EIF4G1 DPYD ENSG00000215878 ICAM1 ENSG00000265794 NCAPG2 AC108693.2 ATG4C PDE4D-AS1 ITPR1-DT RYR1 CAND1 STUB1-DT ZCCHC24 NME3 PDE2A-AS1 ENSG00000254732 CDO1 KCNQ2 ENSG00000196741 FBXO30 RHOBTB3
CTNND1 NUBP1 SIGIRR CHMP5 RIPOR2 LINC01679 FLCN PLEKHH2 AC116366.1 IL24 GPR146 GCC1 DNASE2 AL138831.2 ENSG00000124224 ABCB6 TRIM35 CDC37L1-DT PPCS AL139246.5 AC135050.5 RSPH1 CCP110 WDR83 DSE
AC006058.3 MNS1 ADPGK FAM81A PCOLCE-AS1 TMPO TTC12-DT ENSG00000267852 GTF2IRD1 CDKN1B SNORD54 FAM24B H2AC14 TM2D3 ENSG00000122043 RUFY2 FAM47E TSPAN7 KHSRP GVINP1 SLC7A5P1 RHEX RASGEF1C CD244 ENSG00000274259
THOP1 VPS45 VASH2 ENSG00000224565 MFSD1 SPATA6 ARHGEF7 RN7SL555P DPY30 LILRA4 GPR34 CCDC88B KIAA1549 DDX59-AS1 DEPDC1B MED22 ATP5F1A TMEM232 IPO5 OAF CCT5 PRPF31 MIR3180-5 ZNF791 DCUN1D3
H2AC12 BNIP3P39 GPSM1 POLR2J3-UPK3BL2 ITGB7 JMJD4 PCNX1 CNRIP1 PPP2CA SNORD49A AP003064.2 DHRS4-AS1 FOXD3 INTS6-AS1 DNMBP XRCC2 RAD1 NANOS3 AL355303.1 ZSWIM2 CEP112 KSR2 EIF5 ARHGEF3 GDAP2
RASSF2 TTC12 DLGAP1-AS6 ULBP3 AZIN1 ENSG00000255568 ATXN7L3B AGTPBP1 ENSG00000258384 SEC1P Telomerase-vert ADAM10 LIG3 ENSG00000261423 PRDM4 IKZF1 C10orf88B DDX23 ARL6IP4 DAP-DT MAP3K21 GNAQ AHDC1 INO80D CFAP69
NUDT6 ENSG00000258957 ENSG00000167774 EIF4E2 SEC23A EXD2 AL133396.2 MGAT4B ENSG00000224086 SIRAL2 ZNF468 RPL12 ENSG00000258982 ENSG00000244036 REN SUPT4H1 ENSG00000280231 LINC02404 LY6K ZFHX2 BCL2L13 LINC00578 FAM221B TSKU ZNF850-DT
ZNF396 TMEM201 MLC1 LIMS1-AS1 MCRIP2 TERF2 ADAMTS19 GUK1 WT1-AS ENSG00000280987 MBNL3 ACER3 AC127029.2 NCDN CTSZ IGHV3-21 ALG1L2 DCXR-DT GRIK4 AC018926.2 CYP2D8P ERAP2 EDC4 RFC1 PSMA3-AS1
EPHA10 ZNF343 RAB3IL1 AATF STXBP4 KCNK4 VWA5A AL592166.1 PABPN1 ARHGAP24 RAD51-AS1 LINC01215 BTAF1 SYNPO RRP15 ACSF3 GMFB SHF DSTN ENSG00000251431 PTCH1 ELOVL2-AS1 RNPEPL1 CCDC137 ENSG00000267737
RNF2 EEF1D IL20RA AC055811.3 P3H4 AP4M1 AP000350.5 KATNA1 METTL3 CD68 ENSG00000272562 RAD51AP1 LSM6 MRPS14 ENSG00000250299 LOC101929536 SPATA6L AC011611.2 COQ7 MT-TV FDX1 MIR661 PPP1CA LINC03009 MMP11
KRT8 ENSG00000281873 TPP1 IGFBP7-AS1 SLC66A3 COLGALT1 UBXN10-AS1 ENSG00000273734 ZNF79 SNORD84 ENSG00000234521 RB1 CSNK1D TTC6 RPL21 CD36 MCC RBPJ ZNF605 ENSG00000254314 ZBED8L SASH1 ARL16 AC022098.2 MACO1
MT1IP ASB16-AS1 LINC02175 ENSG00000274064 ZNF862 ABCA17P GSE1 KCP ENSG00000239569 NIPAL4 DNM1 MUC13 SHMT1 ABTB2 SPDL1 NRG1 PAX8 OS9 WARS1 ENSG00000270136 FHIP2B MICOS10 LINC01703 MYOM1 ENSG00000273129
BHLHA15 TUT1 TENT2 NRP1 DPP8 GNB4 GRHPR IKZF3 FOS FXN GNA11 CNTNAP1 SMARCD2 TYW1 ENSG00000259132 RNVU1-31 JKAMP ENSG00000276805 BTBD10P1 RRAGC AP001625.2 SUPT16H WNT11 LRP2 DYRK1B
TDG PXT1 TAOK1 ENSG00000275559 AP006621.1 LINC03002 LAS1L ENSG00000260493 MINDY1 ZNF557 FARP1 RSAD1 API5 ANKRD44 LINC00254 DTNB MZF1 AC127496.6 THBS1 TMEM63C CCM2L PLIN2 SIGLEC6 SNORA24 ENSG00000230061
MZT2B MLF2 MRM1 AC122688.2 GSX2 H2AC17 ENSG00000256566 EMC1 RUFY3 OIP5 STAG3L3 COMMD5 BCL2L1 GPD1L SPPL3 ZFTRAF1 MYO1C DERL2 ELK3 RNU6-1 ADARB1 CTNNA1 SLC35F5 UGCG ENSG00000255073
ADAM15 SETD1A RPS19 SEC23IP MCM3AP-AS1 RBM6 AC011840.3 RFESD ENSG00000271784 AC073263.2 LOC124904478 TNS2 SPNS2 INTS8 TRPM8 LYSMD4 PLXDC1 TMEM223 BRAT1 HCFC2 GATAD2A USP9X PHC3 MTMR9 ENSG00000262587
KRIT1 AMD1 EEF1A1 MGAT2 SRSF6 ENSG00000235363 SLC19A1 INA AP5Z1 SAR1A LRRFIP1 ENSG00000234311 MUC1 UST PHKG2 CLCN2 VCP NXN ECE2 SNHG4 B3GNT8 SNAI3 PRKAR2A-AS1 PKN3 CALM1
GSTK1 NSMAF EPM2A EIF4B UACA SRD5A1 SAE1 MTAP SLC39A11 CELF2 STRN RAB17 TDRKH FBXL13 TMEM39A SLC25A39 TSC1 DAXX KDM3B SESTD1 MAP3K11 MFSD12 ENSG00000228288 SRPK2 ENSG00000254854
NEMF ENSG00000150526 ARC DIP2B TMEFF1 ANKRD28 GSKIP CIPC NIPAL3 ZNF320 MAK16 DHRS1 BLACAT1 PDZK1IP1 GTF2IP12 ZNF25-DT AC083843.2 YAP1 ARMC10 ITM2A PAX6 NCR3 AL512604.3 CATSPERE AC138932.5
RUNX3 CKMT2-AS1 LIN54 PPID ENSG00000245059 IVNS1ABP RPS6P12 LINC01132 IMPACT SAMD9L TSTD2 ATN1 ENSG00000214189 ZNF721 ENSG00000279539 ENSG00000257252 HMGB3 ANKRD33B GPHN H4C8 SPINK4 ENSG00000267282 L3HYPDH YARS1 NIP7
DENND5B-AS1 POU3F2 RARG AMIGO1 KREMEN1 TRD-AS1 STK24 SPDYA AP3B2 HSPG2 ATP2C1 EFCAB5 KANSL1L C8orf76 ENSG00000258677 RFFL BRMS1 NCF2 ZDHHC20 CHI3L2 SLAMF8 AL157392.3 RUFY1 LOC645967 LGR4
XRCC5 SUMO2 STARD3NL SETD2 TYMS DNAJB12 ENSG00000225885 RIOX1 AL592494.2 SLC25A33 PLP2 ELOF1 AC069209.1 ENSG00000276991 ENSG00000255968 EGLN1 ENSG00000215447 AC005606.2 MDM2 FAM86FP KAZALD1 AC079336.4 VLDLR-AS1 MYCBP2 ENSG00000225185
DESI2 ZNF518A AGBL3 G3BP1 RAP2A PRC1 BORA APMAP TMSB4XP4 AC064836.3 ANKRD23 SERPINH1 KRTCAP3 MT-TS2 ZBED5 LINC02352 PKNOX2 WBP4 ZFP41 PLEKHF1 RBM5 CCDC149 CYTH3 LINC01770 LILRB4
ENSG00000254929 PCF11 SLC41A1 PPM1E AL049747.1 SLC41A3 ENSG00000252410 KIAA0753 TAB1 AL034548.1 SECISBP2 MYOF MIR574 ZNF420 PIGT PRR11 FOSL1 TMEM145 WASHC2C ENSG00000224220 MGST3 TMEM230 TMEM92 ASPHD2 ENSG00000251405
SEPTIN7P13 TNFRSF14 MIR1225 SLC71A2 AL358472.4 MYO3B-AS1 RNU6-1105P TMEM135 MSRA NARF-AS2 DPP7 SNRNP48 BCL2L2-PABPN1 PGK1 MIR6853 COX16 RMND5A CHCHD5 DGCR8 ENSG00000220745 P2RY1 AC002456.1 SIAH2 KBTBD8 SMIM30
MAN1C1 LINC01210 PUSL1 RHBDF2 LINC01447 SFTA2 EMC8 PTMA ENSG00000231793 RNU6-112P ENSG00000234636 LINC02863 ARID2 PBDC1 IGF2BP3 USHBP1 AP1S2 ENSG00000262352 CAMP TMEM185B ENSG00000255517 IL15RA ZSWIM9 TRAF7 ABHD14B
USP54 SNORD42B RNU6-1160P NUS1 RPS10 AC005920.1 PLXNA2 ENSG00000271853 RAMP2-AS1 TMBIM4 ENSG00000232200 STAT6 AL161729.2 HACL1 TMEM62 SET RN7SKP9 MIR4536-1 SERPINA2 ENSG00000151067 SPARC SHLD3 AC008403.3 CHAMP1 RUSC1
SPICE1 LMNB2 RBAK-RBAKDN TARDBP AC012150.1 ENSG00000231292 SLC37A1 LINC00629 LOC100507336 SLU7 KLF2 ENSG00000256385 MORF4L1 RARS1 TAB2 LEMD2 HMGCR VIPR1 ENSG00000256030 ZNF57 NLN DNAJC5 DIMT1P1 SAAL1 ENSG00000236107
ENSG00000230140 AC005288.1 ZNF879 SMG5 ENSG00000246250 H3C1 AC074286.1 SMASR ENSG00000270607 PPM1N DHX8 MASTL SRSF5 ENSG00000283138 RNU6ATAC19P GNGT2 PIGF EXT1 SCUBE2 DOCK6 MKRN3 MED1 RNU1-19P SZT2 ENSG00000258666
RPUSD4 ECE1 HILPDA-AS1 RBM33 CRK RPS15A SLC9A8 SHROOM1 RPUSD2 EDC3 MIR4268 ENSG00000233626 ADAM33 SMNP BTG2-DT VTRNA1-1 SNAPC3 RPGRIP1 ENSG00000253981 PLIN5 DACT1 GRAMD1A YPEL4 AC103591.3 HNRNPDL
CMPK1 NT5DC4 AL158211.2 ENSG00000261431 PSMC2 WIPI1 FKRP ENSG00000265099 NAIF1 ZMYND11 MPIG6B ATXN7L3 CRTC1 SNORA64 SLC49A4 PRKAR1A ZNF431 HNRNPM TRAK1 STYXL2 P4HA3-AS1 WARS2 PTGES3 LTA4H HLA-E
RASIP1 PPM1M ENSG00000259709 LRCH1 ENSG00000220908 ENSG00000237298 PRDX6 LINC02112 LOC112268198 MIR3945 LMF1 MEMO1 HSD17B4 CRELD2 ENSG00000275372 USF2 AP001107.3 ANTXR2 TMEM229B ZNF669 GPX5 USP21 MPV17 MANBA GPR3
NF1 ENSG00000225742 CEP131 ENSG00000264920 RFX5 ZNF213 AC009097.4 NR2F6 MX2 ENSG00000182257 NEU4 AC005005.3 EDRF1 BCAS4 SGK1 ENSG00000280233 ENSG00000261886 LINC01635 ENSG00000237691 WDR44 XKR5 PMFBP1 C5orf24 ENSG00000250523 ENSG00000267717
PLAC8 MAPRE2 UCHL3 IGHVII-60-1 IGHV1-24 SLFN13 PDSS2 RORA-AS1 CARNMT1 DUS3L ENSG00000259755 SRP14 SH3RF2 A2M ENSG00000260018 ENSG00000267299 NEK2-DT DPM3 XPNPEP3 KRT19P2 DNAL4 RRM1 MYO15A DMAC2 VARS1
RAN EIF4A3 TXNDC5 DEPDC5 AL162591.2 TNFAIP3 PIK3CA VKORC1 AC112907.3 ANKRD13D LOC101929408 DEDD ZNF581 NDUFV3 SEC22C AC018761.2 ENSG00000260103 AC022113.1 ENSG00000119812 TRPT1 PIK3R1 LOC124905170 OR10T2 RHOQ RECQL
TBCK WDR82 GPR68 GTF2A1 TMEM266 DPYSL2 PLTP VPS29 HEYL MIR1260B ARHGAP1 ENSG00000217488 ENSG00000260338 C18orf32 AP003119.1 USP27X AQP3 SELL FLYWCH2 ANXA5 ENSG00000184414 H3P33 EOLA1-DT SS18L2 KHDC1-AS1
IL10RA VAC14 IFI44 ALDH3B1 IL17REL SLC25A17 RETREG2 PPP2R3C STAR METTL25 DBNL LOC100419318 CCDC57 LINC02139 POLR3C ZNF575 OXNAD1 TRGJP2 ENSG00000224441 LOC100652758 TKTL2 ASAH2B ENSG00000224579 CELF6 PRICKLE3
SHISA8 MTHFD2L MUC20 ADGRA3 ENSG00000176700 CD46 ENSG00000203546 MAP4K2 ENSG00000232830 INPPL1 MRPL18 SREBF1 GINS3 TRIM62 PPP2R5A ETV6 AJUBA CEP63 MRPL53 AC091493.1 AC004825.2 USP8 HMGA1 AL590133.1 EIF4EBP3
NEGR1 SIVA1 C2orf15 SCARNA13 DMC1 MT-TT ST6GALNAC2 MTBP CLIP2 LINC02982 IGHMBP2 OXTR NIT2 AL355001.2 Z93930.2 MIS12 RN7SKP80 SMYD3 ZNF319 ENSG00000277599 ENSG00000256810 RNU6-826P RNF216 MIR4754 AC020978.5
ENSG00000237438 FER1L4 GRAMD2B AC001226.1 GRK5-AS1 PTPN6 MIDN LINC00877 TTK AL662791.1 CCL3L3 CCDC88C-DT MYLIP EMID1 RFX2-AS1 IPO8 ZBTB11-AS1 MIR595 GREM1-AS1 RPL26L1 AKAP1-DT EXD1 HNRNPH2 RCE1 DNAJB4
ITM2C TAF1C CCL25 WDR1 JADE3 RYK LINC01844 MC5R HINT2 CYFIP2 MIR425 CACNA1H RAB32 AQP1 ENSG00000279907 F5 ZBTB1 RASAL3 CDK5RAP3 HOXB2 ZDHHC23 AP001063.1 LYRM4 DHX30 THADA
GIPR LINC01779 ARL5B MIR7852 NUP93 ENSG00000229582 PIWIL2 PIGV RPP14 XPO7 ST6GAL1 ENSG00000245330 C5orf22 TMCC1 METTL4 LCMT1 MOSPD3 ARL6IP1 CDCA7 COL19A1 ZNF711 PDZD8 GDI2 CD53 ZNF516-DT
ENSG00000205794 ENSG00000253120 ENSG00000186184 ENSG00000230482 TMEM150B ORC3 ENSG00000226954 RPL19 ENSG00000277192 SMG7-AS1 ENSG00000225205 C1QA DYSF SGPP2 AC004832.4 MBD2 ST6GALNAC6 CCR4 NUP160 AC079610.1 FAM76A PPP1R3C TMEM38B FALEC APOBEC3H
MXD4 ENSG00000233038 ADGRE5 B2M B3GAT1 ITSN1 SLC12A6 ENSG00000224157 AC020910.5 EPB41L3 MSANTD1 JRK AC246787.2 AP001469.3 VPS33B-DT LZTFL1 JMJD1C LINC03227 MYO7B BMS1P4-AGAP5 TLCD1 RALB CCDC85A ZNF74 RAB27A
TMEM33 RBM7 CPNE1 ENSG00000225978 USP34-DT ATP6V1F UAP1L1 ENSG00000250979 CDK5R1 ADORA3 L2HGDH TFB2M ENSG00000230457 GNAI2 SCP2 CD101 SLC39A13-AS1 STAU2 AC147651.3 AC134349.1 SLC23A1 UPF2 AC112484.1 NOTCH1 AGFG1
HOXC4 HECTD4 PLEKHA5 ENSG00000259577 TNC AL357054.4 TNFSF12 LINC01322 ASB10 GPR137 LSM4 SPOCK3 TAMM41 POLB ZNHIT2 RN7SKP276 SNRPN MIR6729 FHL1P1 JAKMIP2 PPM1H EEIG1 CCL5 GABARAPL1 TRAP1
ENSG00000264070 MVB12B Z82244.2 RRP8 JTB USP2-AS1 DENND2D SPNS1 TAF5 SCAMP4 ZNF84-DT SLC16A13 KCNK17 H2BC8 SUPT3H GHDC CYP2S1 PMAIP1 RRBP1 LRP11-AS1 RPLP2 CALR3 MEX3B CNBD2 ADD2
AC084018.2 PSMC4 ENSG00000273106 ARPC2 AC006483.2 ADSS1 TMEM25 LINC02611 FMC1-LUC7L2 AC015802.4 ENSG00000235361 PTP4A3 LHX2 WASHC2A GOSR1 NEK11 SYCE2 CCT2 ITCH VSIG10L ENSG00000266904 AC005342.2 RNU4-1 UCKL1 WT1
MIATNB HHIP-AS1 AC053503.5 RCOR2 SLC7A6OS ELL2 AC016405.2 ZNF91 AC090948.2 MT-TW CDC42BPA SLC30A1 MIF AF111167.1 PEG10 ENSG00000254279 MS4A15 BCAS2 EP300-AS1 RCOR1 LOXL3 RNA5SP298 LNPEP HMGB1 TRDD3
MIR3202-2 EP300 MIR138-2 TXN ZNF875 SNHG20 OTULIN CALHM2 ENSG00000271418 LOC124901355 TP53INP1 EXOSC3 C1QBP PHKA2 OGT ENSG00000252011 AC079790.1 RPL39P28 TMEM150A VCL AC022509.4 FLYWCH1-AS1 SMIM14-DT LOC101927588 LNCATV
QTMAN AKAP10 ENSG00000254027 CYB5D1 ANO1 MOAP1 CTRB2 ENSG00000269961 ENSG00000226441 ISYNA1 COA7 STBD1 FSD1 FHIT LASP1 AKT2 ZNG1E ENSG00000170688 PFKL ERICH6-AS1 NRSN2-AS1 ZNF501 LOC124900275 SLC38A1 LINC01503
RPL17 ENSG00000246889 LINC01366 KCNQ1OT1 SPATC1 LINC03016 NUDCD1 AC092807.3 LEF1 PTEN CYP46A1 ENSG00000232065 GHRHR MYBPC2 UQCC2 LUC7L3 ENSG00000227755 ZNF827 SAV1 DAD1 ENSG00000248861 SPCS1 ZFP82 CRLF3 MED12
ENSG00000261459 NCAPH RPL37P17 ENSG00000260285 ENSG00000281808 RGS2 PSMA7 SPDYC ENSG00000166272 LZTS2 DDIAS ABCD3 KCNJ15 NDUFAF6 P2RX5-TAX1BP3 ZBTB16 AL022328.3 LAMA5 WDHD1 RBM3 PAH AC091180.3 WAS AC010632.1 HDHD2
MUC5B RBSN GPR180 RBPMS CBL LILRP2 SPSB3 CDH5 CLCN6 IL2RB PCNX4 RNF10 ENSG00000261575 ZKSCAN7 IGLVI-68 NEK8 ENSG00000228601 ENSG00000235237 FOXRED2 TUBA8 NDUFA11 PTPN18 ENSG00000270811 DCDC2B DVL2
RRS1-DT RRM2B ENSG00000186854 PDP1 RIMKLB ACTR8 TSPEAR-AS1 FAM13A SOS2 HMGN2 C16orf86 DMKN CCDC112 GPR84 GSTP1 LHCGR DAGLB SRRM2 CPNE4 LAMA2 GNG13 TMEM237 C11orf65 NSD1 ENSG00000270504
ADAP1 ENSG00000260441 CCDC32 ZMIZ1-AS1 FBXW2 MIR6165 SNHG7 CIZ1 NEDD4 ENSG00000270993 FKBP2 ERVFRD-1 SLC38A4-AS1 KCTD14 GLA ADGRG7 GGT7 ENSG00000261717 ELOB GALNS TIGD5 ECD MCOLN3 PAFAH1B2P2 INTS6L-AS1
ANKRD18B NUDT1 ENSG00000271714 MTND1P15 MIR4999 PIK3R4 ENSG00000251604 ELP3 ENSG00000275645 ENSG00000254887 SLC30A6-DT PPIL4 MIR4664 PPP1R3F SCCPDH WSCD1 ENSG00000254638 EID2B KRCC1 CLGN NFYC SDHAP2 CHMP4B TTC7A PRDM2
PARP12 TRMT10A SNORA48 TMEM167A PCMT1 MICU2 DR1 OGA ATF2 AKAP13 LCP1 NUP50 ZSCAN25 SH3BGRL ENSG00000265690 IARS1 SCARNA20 RNY1 ENSG00000268744 AC090607.5 ENSG00000259827 PPP2R1A ENTPD8 LYPD5 CBX6
C5AR2 HRH3 LRRC40 METTL27 TRIM14 RPS23 ENSG00000236953 ALOX12B EIF3G ENSG00000256825 ENSG00000263917 UCP2 GBP2 ENSG00000271857 NFU1 SPAG7 TBC1D8-AS1 NUF2 CTSK ARHGAP26 CINP SLC50A1 OXA1L-DT MDH2 KAZALD1-DT
EML6 VSTM2A LMTK2 ZNF800 ENSG00000274605 WFS1 CEP70 SCD ENSG00000105793 BCAS3 ZNF524 KGD4 DAZAP1 HCG15 PPIAP51 ZKSCAN5 SPRYD4 ENSG00000237879 CFAP52 PIP5K1A MCEMP1 RAD21L1 DIS3L-AS1 HAGHL ATP5MF
S1PR2 RGS9 MIR5787 LOC102724323 ARHGEF19 CLPTM1L GAR1 PIM2 RNU6-821P TMBIM6 CAGE1 CMC4 ENSG00000259066 AMMECR1 PLK4 RGS18 LINGO1 ANXA2R POP7 ADAMTS7 ITPKA NBN COX10 ERH BRME1
ENSG00000215838 LINC00996 TMUB2 BRD9P1 ATXN7L2 MYO1D ENSG00000248101 TMOD3 CCDC174 ENSG00000239944 LRR1 EIF2S2 JAM3 TOR1AIP1 MEIS3 WDR24 WIPI2 AP000808.1 USP10 ZRSR2 ENSG00000226803 PCBP4 ENSG00000249112 KLRG1 NAAA
MIR548H2 CRKL RALGPS2 MIRLET7I MIR4470 SATB1 GRM8 ENSG00000197536 MIAT PI4K2A EIF3K GIMAP1 SMAD1-AS2 MIR4453HG BMP3 VPS53 RREB1 ABCC10 ENSG00000267375 PLAGL2 NPL BRCA1 PHRF1 RING1 VPS28
ZNF200 LINC02684 NPEPPSP1 TRIAP1 AL049780.2 IFIH1 ENSG00000262691 LRRC4C TEDC1 C10orf88 ICA1 SRA1 STPG1 RHOBTB1 ZNG1A TMPOP2 ACAD11 MAGED1 F8 CIMAP3 RIC8A LOC105372435 LENG8 PEAK1 ITGB2
EXOSC8P1 TM2D1 NANP NLRP1 AL031598.1 ZSCAN32 ENSG00000141979 ENSG00000220730 TRIOBP ZNHIT3 TRIM56 RB1-DT OSCP1 MIR6726 MAP3K12 C11orf58 TCEANC PGAM5 SLC29A3 GPD2 RUNDC1 AC008764.7 ENSG00000220871 EEA1 EDF1
HDAC4-AS1 METTL2B ETFB ARHGDIB PRR4 RHOA SAMD15 ZKSCAN2-DT DST EFL1 RPL22L1 P2RY8 AC069148.1 NUSAP1 LRRC8C-DT AL360181.1 TRIM61 AC138230.1 DNAJC14 THAP3 MTR ZNF761 MIR140 AP003419.2 LINC00304
SCAND3 ENSG00000232487 CROCCP2 MAN1A2 ENSG00000250400 TLR1 HOXA1 ENSG00000259404 RIOX2 ASB7 MIR3678 TRRAP SLC30A3 ENSG00000281311 ENSG00000261864 PCNT PDE2A PML PSMA1 HCG27 ENSG00000254308 CASD1 THSD1 FAM47E-STBD1 CKAP2L
MBNL2 CHRAC1 ENSG00000233871 CDH24 ENSG00000228293 SCRN2 ZNF808 SLC33A2 RBFA SLC27A1 TUBB4B BHLHE41 SBDS VPS54 PPP6R1 PTBP2 MORF4L2 ENSG00000223488 MRPS16 LIAT1 CAMSAP1 HAS3 LOC105378333 NME7 KCTD7
SNHG25 CDC20-DT LILRA1 LOC105376314 TLE4 ENSG00000267321 RN7SL592P CARD8-AS1 GSEC ETV4 ENSG00000270149 IDNK PAX8-AS1 DLL3 DRAM1 ENSG00000267656 ZNF532 TNFAIP1 UQCC4 AC126768.1 ENSG00000216775 CASP9 PSMB8-AS1 ODF2 AC125603.1
NRM ENSG00000283460 SEC22B DHCR24 G0S2 IFITM2 ENSG00000273257 BAIAP2 MIDEAS OLFML3 AP001189.5 BAK1 PPP1R12C CCR5 KIF20A Z92544.2 ALDOC ENSG00000251161 LOC124904072 RNF168 RAD18 SNX9 AC025287.2 PRSS3P3 ATP8B1
EEF1E1 TMEM87A GTF2IP4 COPS5P2 SNX4 IDH3G MGST1 FHIP1B CRACR2A CTHRC1 SMIM5 ENSG00000205579 ENSG00000214460 TMEM278 ENSG00000237517 IKBKG ALKBH8 LY9 PIGO XIRP1 KCTD10 LRRC78P MTHFD1L TTC22 PIGU
COPS8-DT POP4 TNRC6C-AS1 MAP1S CD22 TACC1 COX7A2L DLL1 ALG11 ENSG00000260774 BPNT2 TMCC3 AL117328.2 INPP5A ENSG00000261029 SEC14L2 PROC AL807740.1 RABL2B IFT81 ZNF585B ENSG00000279459 AGT PRPF40A ENSG00000111671

Factor: TCF3 (transcription factor 3)
